Organism: Homo sapiens
Source: Harmonizome dataset GeneRIF Biological Term Annotations
Set type: biological term
Association: gene-biological term associations from literature-supported statements describing functions of genes
Measurement: association by literature curation

Genes (197):
FYN B3GALT6 PRPF18 GRIA2 CSF2 ITPR1 WDR1 UHRF1 KIF11 VIM S100B CALM2 CTNNB1 HOOK2 CD4 IRF8 FGF21 PPIE GABRA1 ZAP70 POLG H1-1 KHDRBS1 CSRP3 HDAC8
PLEKHA7 GNB1 KIF15 GABRR1 MAPK1 AKT1 TERF1 TEC LRRC45 SYK KCNMA1 SCN4A SMAD6 KIF3B TRPV1 KRT14 ABCC2 FBXO5 LAT VAV2 TRPM7 FLNB TWNK HP1BP3 ZHX2
STAT1 PALB2 PTK6 CRYGD IQSEC1 KCNQ1 ARHGEF7 CTDSP1 TRPM8 HSPA4 NEK2 CTDSPL SET SH3KBP1 PXN CDK2 MYRIP TRPC5 LDLR KIF5A LAT2 MYC TRAF6 PLK1 VDR
ARHGEF1 CD38 TLR3 PPP1R13L H1-2 KIF2B BTLA DFFB KLB SKI PHC3 CHAF1A TAX1BP1 CUL4A GINS4 CENPE CTCF GNG2 HDAC6 TRPC4 KRT5 CACNA1E KTN1 TOP1 HSP90AA1
EZR TARBP2 PLAUR PCBP2 PKD2 SLC19A1 SMAD3 GSN ANK2 SCN9A TRPC3 H1-3 CDKN1A DOK2 ASIC1 SCN5A DDB1 TAPBP PPP1CC GSK3B H2AZ1 SMARCA4 CHRNB1 MSN POU2F2
ARHGEF9 NUB1 SP1 H19 COL7A1 SCN1A H1-5 JAK2 MECP2 SMAD2 RAD51C BRCA1 TP53 ICAM1 KCNH2 HPSE NPM1 CACNA1C FGFR1 KCNA3 DBT CBX5 THBD PLEC TP53BP2
LCK HMGB1 LGALS9C GATA1 CSF1 ADARB1 KRT8 ADAMTS13 PARP1 KAT2A CTSL CHRNB2 ITSN1 KLK4 FBN1 TGFB1 HCN1 FBXO4 GUCY2C KCND2 CD55 KCNE1 NASP CBL F8
ABCB1 PPID LYN H1-4 CELF1 VWF GART NUF2 SNAPIN STAT3 BRCA2 MYBPC3 CUL4B FASN HCN4 ARAP3 CTDSP2 ARID1A RAD51B CLIP1 FGFR2 FKBP4

Gene list: linker
